Organism: Danio rerio
Source: FishEnrichr library GO Biological Process 2018
Set type: genes annotated to a Gene Ontology biological process

Genes (11):
atp1a1a atp1a1b atp1a2a atp1a3a atp1b1a atp1b1b atp1b2a atp1b2b atp1b3a atp1b3b atp1b4

Gene set: cellular potassium ion homeostasis (GO:0030007)
